Disease: Precocious Puberty
Species: Rattus norvegicus
Database: Rat Genome Database disease ontology annotations
Description: Development of SEXUAL MATURATION in boys and girls at a chronological age that is 2.5 standard deviations below the mean age at onset of PUBERTY in the population. This early maturation of the hypothalamic-pituitary-gonadal axis results in sexual precocity, elevated serum levels of GONADOTROPINS and GONADAL STEROID HORMONES such as ESTRADIOL and TESTOSTERONE.
Identifier: DOID:9007284
Parent terms: is a gonadal disease
Child terms with annotated genes: spondyloepimetaphyseal dysplasia, Pakistani type (1); familial male-limited precocious puberty (3); central precocious puberty (3)
Evidence codes: ISO sequence orthology

Genes annotated directly (57):
- Ghsr (growth hormone secretagogue receptor): ISO from ClinVar PMID:14715843
- Magel2 (MAGE family member L2): ISO from ClinVar PMID:25473036
- Spata7 (spermatogenesis associated 7): ISO from ClinVar PMID:25741868
- Cbl (Cbl proto-oncogene): ISO from ClinVar PMID:25741868
- Braf (B-Raf proto-oncogene, serine/threonine kinase): ISO from ClinVar PMID:17551924
- Fbn1 (fibrillin 1): ISO from ClinVar PMID:24033266
- Ehmt1 (euchromatic histone lysine methyltransferase 1): ISO from ClinVar PMID:25741868
- Aire (autoimmune regulator): ISO from ClinVar PMID:18682433
- Nf1 (neurofibromin 1): ISO from ClinVar PMID:10712197
- Mkrn3 (makorin, ring finger protein, 3): ISO from CTD PMID:23738509; ISO from ClinVar PMID:25741868
- Wdr45 (WD repeat domain 45): ISO from ClinVar PMID:23176820
- Psmd12 (proteasome 26S subunit, non-ATPase 12): ISO from ClinVar PMID:25741868
- Wdfy3 (WD repeat and FYVE domain containing 3): ISO from ClinVar PMID:25741868
- Kcnt1 (potassium sodium-activated channel subfamily T member 1): ISO from ClinVar PMID:28492532
- Mpo (myeloperoxidase): ISO from ClinVar PMID:15108282
- Blm (BLM RecQ like helicase): ISO from ClinVar PMID:25741868
- Unc80 (unc-80 subunit of NALCN channel complex): ISO from ClinVar PMID:25741868
- Igf1 (insulin-like growth factor 1): ISO from CTD PMID:21402727
- Nod2 (nucleotide-binding oligomerization domain containing 2): ISO from ClinVar PMID:11385576
- Nlrp3 (NLR family, pyrin domain containing 3): ISO from ClinVar PMID:11687797
- Apc (APC regulator of WNT signaling pathway): ISO from ClinVar PMID:10713886
- Nsd1 (nuclear receptor binding SET domain protein 1): ISO from ClinVar PMID:12464997
- Prkar1a (protein kinase cAMP-dependent type I regulatory subunit alpha): ISO from ClinVar PMID:11115848
- Gucy2e (guanylate cyclase 2E): ISO from ClinVar PMID:10951519
- Scn8a (sodium voltage-gated channel alpha subunit 8): ISO from ClinVar PMID:25741868
- Kcnq3 (potassium voltage-gated channel subfamily Q member 3): ISO from ClinVar PMID:28492532
- Lhb (luteinizing hormone subunit beta): ISO from CTD PMID:18345393
- Tbl1xr1 (TBL1X/Y related 1): ISO from ClinVar PMID:26769062
- Nfix (nuclear factor I X): ISO from ClinVar PMID:25741868
- Gnrh1 (gonadotropin releasing hormone 1): ISO from CTD PMID:18345393
- Scn4a (sodium voltage-gated channel alpha subunit 4): ISO from ClinVar PMID:1310898
- Pomt2 (protein-O-mannosyltransferase 2): ISO from ClinVar PMID:28492532
- Polg (DNA polymerase gamma, catalytic subunit): ISO from ClinVar PMID:25741868
- Gjb2 (gap junction protein, beta 2): ISO from ClinVar PMID:10376574
- Myo1e (myosin IE): ISO from ClinVar PMID:28492532
- Cyp21a1 (cytochrome P450, family 21, subfamily a, polypeptide 1): ISO from ClinVar PMID:25741868
- Gnas (GNAS complex locus): ISO from CTD PMID:1594625
- Dnajb6 (DnaJ heat shock protein family (Hsp40) member B6): ISO from ClinVar PMID:25741868
- Kmt2b (lysine methyltransferase 2B): ISO from ClinVar PMID:25741868
- Phf8 (PHD finger protein 8): ISO from ClinVar PMID:25741868
- Nlrp12 (NLR family, pyrin domain containing 12): ISO from ClinVar PMID:28492532
- Spg11 (SPG11 vesicle trafficking associated, spatacsin): ISO from ClinVar PMID:18079167
- Palb2 (partner and localizer of BRCA2): ISO from ClinVar PMID:17200668
- Cdon (cell adhesion associated, oncogene regulated): ISO from ClinVar PMID:28492532
- Kiss1r (KISS1 receptor): ISO from CTD
- Ctnnb1 (catenin beta 1): ISO from ClinVar PMID:25741868
- Upf3b (UPF3B, regulator of nonsense mediated mRNA decay): ISO from ClinVar PMID:16199547
- Setd5 (SET domain containing 5): ISO from ClinVar PMID:25741868
- Lrsam1 (leucine rich repeat and sterile alpha motif containing 1): ISO from ClinVar PMID:25741868
- Stk11 (serine/threonine kinase 11): ISO from ClinVar PMID:25741868
- Dsp (desmoplakin): ISO from ClinVar PMID:25741868
- Kcnq2 (potassium voltage-gated channel subfamily Q member 2): ISO from ClinVar PMID:25741868
- Ptgs2 (prostaglandin-endoperoxide synthase 2): ISO from CTD PMID:21402727
- Med12 (mediator complex subunit 12): ISO from ClinVar PMID:25741868
- Scn11a (sodium voltage-gated channel alpha subunit 11): ISO from ClinVar PMID:16199547
- Cubn (cubilin): ISO from ClinVar PMID:25741868
- mt-Co1 (cytochrome c oxidase I, mitochondrial): ISO from ClinVar PMID:15647368

Genes annotated directly: ISO from ClinVar (9):
Ash1l, Asxl1, Kdm6a, Kmt2a, Lepr, Nprl3, Ofd1, Pnpla6, Slc17a5

Further genes annotated to more specific terms (5):
Dlk1, Inhbb, Papss2, Inha, Lhcgr
